Organism: Mus musculus
Source: miEAA, miRTarBase mature

microRNAs (7):
- mmu-miR-124-3p
- mmu-miR-17-5p
- mmu-miR-301b-3p
- mmu-miR-30e-5p
- mmu-miR-340-5p
- mmu-miR-7a-1-3p
- mmu-miR-7a-2-3p

microRNA set: Pfn2
